Absent Corpus Callosum MP:0002196
Mus musculus, Enrichr library MGI Mammalian Phenotype Level 4 2024

Set type: genes associated with a phenotype
Resource: http://www.informatics.jax.org/

Genes (33):
Dcc, Akt3, App, Arhgap35, Bhlhe22, Cables1, Casp9, Dclk1, Draxin, Efnb1, Eml1, Emx1, Enah, Fezf2, Foxc1, Gli3, Hesx1, Itpr3, Kdm4b, Lrp2, Map1b, Marcksl1, Atr, Nfia, Nfib,
Nipbl, Ntn1, Prdm8, Rpgrip1l, Tubb2b, Tubb3, Vax1, Zfp423
